bone marrow
Homo sapiens, Harmonizome dataset TISSUES Curated Tissue Protein Expression Evidence Scores

The soft, fatty, vascular tissue that fills most bone cavities and is the source of red blood cells and many white blood cells. (BRENDA Tissue and Enzyme Source Ontology, BTO_0000141)

Set type: tissue
Association: protein-tissue associations by integrating evidence from manual literature curation
Measurement: association by literature curation

Genes (1403):
MTRES1, THOC1, NUP205, SHBG, PTGDS, RARS1, GPN3, CEACAM1, PRKCD, SERPING1, USP24, SLC9A1, ZNF24, F13A1, PON3, ZSCAN9, CXCL5, ATAD5, SHH, CAPZB, CD68, ZNF516, VGLL4, PSMD11, TC2N,
ETF1, LAMC1, HIGD1A, PTPRF, STARD8, MEGF8, PSMA1, IL36B, EIF4ENIF1, IL33R, WASHC5, GMIP, ARHGAP45, TFRC, MAP3K2, APOM, MINK1, HMGN5, ITGA2, SPIDR, CAPZA2, LAMP1, RIC1, BLTP2, ATP6V1E1,
ADD2, DSTN, CLIP2, HEG1, EIF4G1, ESRP1, PPIL4, COASY, PAMR1, CHL1, SULT1A4, GNPDA1, ARLN, GP5, FBXL20, P4HB, PPIE, HTT, CLCN6, NSD2, MYOT, SLC9A6, CSPP1, VASP, NUP160,
TJAP1, NRAS, PRR4, ADAMTSL4, TMEM131, ALG11, SRP9, ZYX, PGM2, IP6K1, SPTBN1, FDPS, IVD, CTSA, ITIH1, DOCK2, HMGXB3, DPH6, CP, SERTAD2, THBS1, TFPI, FLT4, KDM3B, MATK,
GGA3, BNIP2, PFKL, HSPD1, TMEM109, SUPT6H, TFR2, F2, TAS2R14, ADAM9, MACROH2A1, FYB1, ZNF232, TKT, USP45, SLC35D1, TATDN2, POLD3, RNASE4, USP8, ICE2, SP2, DDX18, HP, MYO9B,
COG3, BST1, CCNL2, JAG2, CD151, GXYLT1, BAG6, UQCR10, FCAR, TUBA1C, DLGAP5, DBH, CPB2, KANK1, SEPTIN8, TMED5, TMEM94, FGFR1, MSX2, HSD17B11, ZDHHC8, EIF4EBP1, DTD1, APP, MRPL1,
PDIA3, PVR, LIMA1, GRN, SLC39A14, SEMA4B, NKX1-1, HSP90AA1, GINM1, MFAP4, GAB2, TNFSF11, MED30, FRMD4B, ITGA1, RAB31, GATA1, PROC, ZNF189, FN1, RGS18, S100A6, FLNC, HPSE, IDI1,
RCHY1, CLEC3B, NUP188, RAB21, CCDC14, EAF1, KRT1, JCHAIN, BNIP3L, BCLAF1, P2RY14, HERPUD1, HYAL3, MYO18B, FGL2, LCAT, SH3BGRL, CD302, SH3GL1, NBR1, ARPC1A, ARL11, CWC27, CDADC1, MRPL20,
ASAP2, CHMP2A, ITSN1, FCN3, SCRN1, PTPRS, ARHGAP6, ATP2A3, C7, SLC3A2, SIRPB1, PPIP5K1, USP10, PASK, KIF14, NABP1, EN2, TMBIM1, RNF10, KLRG1, CTSK, SUB1, ITIH4, DUSP13B, KCTD2,
ANKRD12, EMC1, ZNF33A, ERBIN, TIMM17A, GIT2, ACAD10, ARHGAP15, TNC, MMRN1, LIPT1, JAML, HUWE1, NOS3, CPA3, EBAG9, YARS1, GUSB, SELP, IGFALS, PCLAF, COPS3, WAS, DSG2, IDNK,
CAP1, ZC3H3, ANGPTL3, FGD3, ICAM3, H6PD, CALU, ABLIM3, IKBKE, ARF4, MAPK13, DIAPH1, ZNF256, PDLIM4, TTR, TNFRSF18, WTAP, CLIC4, ADCY6, IFT81, NEDD4, C5, FAP, POLR2J, SLA,
SERPINB4, KALRN, LIN9, DCLRE1A, CHEK1, TMX1, LGALS1, PGLYRP2, PMPCA, PDCD5, RAB6A, PPARG, HPX, CMTR1, TMEM41B, AFM, GP1BB, AP3B1, DNAJC5, PHTF1, MYLIP, NUP35, PPP1R14A, ARHGEF2, DIRAS3,
NIPSNAP3A, PRG2, WDR43, FAAH, TRIM14, GSX1, ITIH3, SELENOF, HNRNPC, STARD3NL, LCN2, CKAP5, MORC3, SUMO3, JAM2, VCP, PLXNB1, HNRNPF, LAPTM4A, KTN1, DCTN2, LYPLAL1, LRMDA, SIGLEC10, ITGB1,
SEPTIN6, IHH, ACAP1, TLX1, EHD3, PPP1R2, PPM1F, CYRIB, LANCL1, MLLT11, IFI35, JADE2, ACAN, CDH5, ATF1, AVL9, IQCB1, ACAP2, YBX1, DAD1, CYB5R1, ZC3HAV1, PHF21A, C2, TNS1,
TMEM40, NCAM1, DAZAP2, HNRNPA1, POMP, GRAP2, ABI1, CPNE9, TDRD9, NCKIPSD, EXOC1, OSBPL3, SCAP, GLYATL2, PDE4D, PDCD11, C4A, TPMT, LPIN2, RABL3, SAT1, FYN, ABHD16A, RAP1A, C9,
HABP2, P2RX1, ACKR1, GP1BA, C3, VENTX, HLA-A, C1S, MICALL2, PLA2G4C, FXYD5, STIM1, MBIP, STIL, MST1, CREBZF, TMEM245, KRR1, SIRPA, ROBO4, EPOR, CHMP5, CA11, UFM1, MSN,
NEO1, VSTM1, NRP1, CEP57, KRT12, FCER1G, PPP1R12A, PTPRJ, MAN2A1, NLRP1, CFI, MAP3K7, TSC22D4, DCXR, KMT2B, CCN6, MAP3K11, APOC4, ANGPTL6, QSOX1, ABCF1, CLPTM1, EMILIN1, PCYOX1, SCAMP2,
GLDC, SIGLEC6, PPIA, CD44, LTBP1, LPGAT1, TUT4, ARHGAP11A, BMX, SPTB, APOH, UBE2D1, CLINT1, MESD, HSP90AB1, RCOR1, FXYD2, NSFL1C, EPS15, SORT1, PSMD5, CTR9, HSP90B1, LCOR, MYLK,
VASN, CD36, MAPRE2, SNTB1, C1R, CNTN4, MZF1, CNDP1, SMG7, PTK2B, HSPG2, PNPLA8, KLKB1, YWHAZ, CDC123, CFP, RPL35A, VCL, CD163, PIEZO1, ZNF592, POFUT1, PHF6, SPN, MED15,
NXT2, PRKAR1A, GINS1, SCAMP1, USP6NL, ZNF16, C9orf78, SERPINF1, ECM1, MRPL19, DNA2, MDK, LSM14A, ZFR, CAMK1, NCK2, EXOSC7, C1D, RARA, SETDB1, SEPTIN5, ANPEP, PRDX6, MBL2, EIF4H,
UPF1, HELZ, RSRC1, DDOST, DHCR24, ZNF253, VDAC1, MYH9, RANGRF, CDKN2D, NRCAM, ROMO1, BZW1, MRPL35, HRG, VWF, F11R, PTPRG, TIMM10B, RUVBL2, GAS2L1, GSN, UBE2B, FPR2, SUSD2,
REPS1, TMEM258, CCT6A, SLC14A1, BRD3, TNN, STX7, AKR1C3, LASP1, MPO, PLTP, GRIK3, EEF1G, RPS29, LTN1, IGHA2, RIDA, PLEKHM1P1, CD164, APOA1, TLN1, MS4A3, CLTRN, MBTPS1, IGHG3,
CD63, RPS14, TTLL12, CLTC, IQGAP2, SCARF1, CD226, AMZ2, MTERF2, LTC4S, SNX19, NAGK, UBAP2L, LMAN1, RABEPK, IL23R, STK39, EHD1, ARV1, GATB, ZNF326, CTTN, RAB3GAP1, R3HDM1, HTR2A,
WWP2, PDXDC1, UTY, MANBAL, ASGR2, PRIM1, PSMD12, GRB10, HPGDS, CLU, SOSTDC1, PELO, STK10, CCT8, FREM2, CCL14, A1BG, SPARCL1, COA7, APEX2, VDAC2, CPSF7, RAD21, OPTC, SULT1B1,
RHD, UBE2G1, GAA, HHEX, IPO5, PARP11, LILRB5, TNXB, ORM2, MAFB, CCDC6, RRP1B, LARS2, CDHR5, PRKCSH, PRKAR2A, ADAM10, DVL3, TNIK, SF3B3, DYNLRB1, ENTPD5, PRKAA1, ASAP1, LY6G6F,
GANAB, DOK3, IL6ST, SRP9P1, APIP, C4BPB, FLII, PPP2R3C, ADD3, ITGB3, MYO18A, AGAP2, FCGBP, UBE2K, RBM10, NHERF1, NCAPD3, TAL1, DNAAF2, COPB2, LYPLA1, ERAP2, PTP4A2, CLEC12A, HDGF,
TBCB, ZW10, ENDOD1, ATP13A1, ABCC5, CNTN1, MAPK1, ACTG1, SERPINC1, VCAM1, MORF4L2, HLA-DRB3, SDHAF3, IQGAP1, PSMA3, RIPOR2, KNTC1, SEMA4D, RETREG2, PDHA1, AHI1, CD14, CETP, ASMTL, MTFP1,
TMSB15A, PIGR, NOTCH4, NEK1, TAOK1, TRPC6, HBA1, PRKCB, CTPS1, RABEP1, GRK2, MYEF2, MYCBP, RAN, PTPN7, LDLR, TCN1, KPNA2, PLAGL2, MDGA1, SYTL4, APOL1, ACSL6, EIF3D, IL11,
TSPAN33, HYAL1, MCM2, DBNL, SERPIND1, TRIP12, SYNRG, TUBA4A, NAPA, BZW2, GSTP1, G6PD, SKIC2, DEFB1, PLXDC2, RUVBL1, DENND4A, MMRN2, PRKCA, SMC1A, HYOU1, COG5, HRH4, LYVE1, EMD,
EMC2, YWHAE, TXNDC9, TSR3, CUL7, SBDS, REV1, NDFIP2, AMBP, C8A, ECH1, TTLL4, HCK, HLCS, PSMC2, ANKIB1, MPST, CDC23, ARHGAP22, ASAH1, TXNL1, FLNA, TSC1, CNTN3, GIT1,
MAP3K5, PSEN1, ZFYVE21, ASXL2, HSPE1, PRG4, NCAPG, TGFB1, ARHGEF7, SRP68, KNG1, MRPS27, ANKS1A, ZNF257, ARHGEF12, PUM3, TNIP1, SUSD1, TOMM6, PLAC8, PSMC1, CMTM6, ZNF142, PML, SUV39H2,
RRM1, CCNY, SRSF2, MYDGF, RAPGEF2, NPM1, A2M, SEC22B, FCRL3, NIN, IFNAR1, CCL8, VPS4B, LAMP2, TBXA2R, ORM1, SNX3, FCN2, NEK2, LUM, PLA2G4A, PEAR1, WWP1, ALAD, RBM34,
DHX34, S100A4, SELENOT, CXCL11, MAD2L1, SEBOX, ADD1, PRRC2A, UBE2V2, HBG2, XG, NCSTN, ATL1, TOMM70, ARHGAP19, APOA2, TASOR, RNF144A, AGT, DMAC2, RAB3GAP2, C1QA, NUP62CL, IL27RA, L1CAM,
GNAS, CSF1R, NUP93, FMNL1, RPE, RASSF2, JADE3, DUSP16, YWHAQ, SRC, SLC39A7, UBE3D, CCNL1, PLXND1, GPLD1, TRIP10, SLC18A2, NPLOC4, MTSS1, CARHSP1, SERPINB1, MARK2, SYAP1, TREML1, UBE4A,
LDHA, CSTA, TJP2, MIA3, ECI2, FLI1, SPCS2, AGFG1, EIF4G3, LAMB1, RAB32, DELE1, LCP2, OSTF1, CRLF3, UBE3C, PHF3, OSER1, AMPD2, TRPM2, TUBB1, IKZF1, GP6, ALCAM, SEC13,
APCS, CNN2, DEDD, ARPC3, TSFM, MAGED1, MAP4, HSD17B2, IGHM, SHC2, SCRIB, TM4SF1, KIT, ADRA2A, SORD, CCT4, CHST7, CREBL2, RAP1B, IFT46, DPEP2, C4BPA, GFI1, F8, PTPRZ1,
CCT2, GPD1L, PUM1, DNM1L, BTD, RAP2B, HPS4, VNN1, RNASE3, PDCD10, KDM5D, TUFM, GOLM1, DMTN, SIGLEC14, PGRMC1, NRBP1, SOD3, STXBP5, CTSL, SAFB2, CERS2, SERPINA7, CAT, DBI,
LYN, CDH6, EIF4G2, TLR1, EIF3E, RSL24D1, SUZ12, HERC3, CEPT1, PGLYRP1, ATP6V0D1, MOB1A, ACSS2, AP3D1, MPIG6B, ZFPM2, CPN2, LPAR4, RGP1, GAPDH, HEMGN, SERPINB9, MAP2K2, CFL1, BACE2,
MAGED2, LMBRD1, APOB, URB2, PTN, FGA, EIF5B, CPQ, PDLIM5, NTRK2, GLB1, NPIPB3, SDHD, FHL2, NIPA1, GRIK1, ERCC5, FERMT3, FOXC1, PSMD6, ITSN2, APMAP, BOLA2B, EIF2B5, BTBD8,
LTF, RAB1A, ARHGAP35, JKAMP, RUBCN, EIF2AK1, ESCO1, BBX, PDE3A, ICAM2, BCAM, RRS1, MAP1B, PTDSS1, ACTN1, KLHL3, PPP1CB, GLRX3, CNTN2, PDLIM7, UBASH3B, RPL7, IPO7, IFT25, EFTUD2,
ITGB2, TF, SLC12A4, RAB14, KAT6B, OSBP, ARHGAP4, IGFBP3, IGFBP5, TAGLN2, UQCRC1, RAB11B, RASA3, MINPP1, YPEL3, F12, CISD1, SHANK3, LGALS3BP, POSTN, C4B, DGCR2, CANX, SYK, IRS2,
CSPG4, EPRS1, CACNA2D1, NHEJ1, VAPB, PPME1, CFH, SEC24C, CENPN, PRMT5, APRT, HADHB, B4GALT2, ADCY7, PTGES3, MLC1, ICOSLG, PTPRM, DOCK10, NCOA6, PCDHB16, PCDHA2, SINHCAF, HBG1, UBA7,
MFN2, C8B, TOMM20, SERPINA6, APOD, TST, WDR1, LAPTM5, ARL6IP5, IFNA2, ZNG1A, REV3L, ITGA6, FAM120A, SAMHD1, HSPH1, NUP153, MTFR1, SPTSSA, GRIK5, RHOA, CLASP1, RIMS3, AP1M1, SERPINA5,
DDTL, LEPR, ADGRF5, MERTK, SHMT1, HMGN1, ENPEP, MARCO, ALDOA, ME2, DEFA4, TM9SF4, MAP3K4, EVI2B, PSG4, SERPINA1, DCPS, IFNAR2, OLFM1, UBXN4, CD9, ZFPM1, TPM4, POP1, ITGB4,
CDS2, FOXO4, LPIN1, IL15, CCNH, ATP8A1, ARHGAP1, PRKAB1, MELK, RBBP4, PSME4, ACBD3, SUSD6, PARP4, DEPDC7, CAVIN2, GTF3C2, DDT, ATP6V1C1, GYPA, COL6A3, ANGPT1, HSPB1, KIF13B, FHL1,
TMEM242, AP2M1, SCFD1, C2CD3, ACLY, BOP1, AZGP1, ANXA3, SUMO2, RSU1, ACP5, PON1, FARSA, TBC1D5, LRG1, RAB37, SELL, SEPTIN2, F5, EDEM1, OSTN, NECTIN1, DHX38, ARHGAP25, ADAMTS13,
ESYT1, PXDN, MIF, ITGB3BP, F13B, LAS1L, RTN1, PPP1CA, GNG5, KIAA0232, SEPTIN11, HLA-DMB, JOSD1, FKBP1A, DNM1, EAPP, EIF4A2, MED24, P2RX5, HGFAC, MED12, SPANXD, MRPL24, ARHGEF6, GTF3C3,
CD109, BCHE, SRGAP3, ERP44, DIP2A, APPBP2, SIGLEC9, BOLA2, FAT2, CCND2, DSC2, TPM3, PLOD2, SYT11, ATP5PO, SERPINA10, BCR, RHCE, ITIH2, FSTL1, CFAP95, VAMP3, CR1L, CHMP1A, ADGRG6,
CAMP, GP9, SART3, CFL2, MAD2L1P1, STOM, CTSD, ANK1, POLR2L, METAP1, YWHAG, PZP, LSM5, ITGA2B, TMEM139, BTK, PICALM, FPR1, CCT5, CAPN2, NOLC1, LIMS1, PTPN12, KEAP1, CBX3,
EIF2S3, MLEC, B3GNT1, COTL1, SERPINA3, CSNK2A1, ARPC5, SUGT1, ARL17A, DBN1, NCK1, NPHS1, PDLIM1, TCIRG1, IGKV5-2, HOXA9, WASF1, ADAMDEC1, APOF, PKM, LAMA2, SMS, ERO1B, NDUFA11, CASS4,
RAD1, ETV3, LAT, KAT6A, CFHR1, NUSAP1, P2RY1, ICAM1, E2F3, RALBP1, C1RL, CARD9, RALA, PNP, TBXAS1, LY6G6D, DCP2, DPP4, MTDH, SPG21, C1orf35, CTIF, SNX17, SLC6A4, SLK,
FGG, DCAF8, ZNF185, ARMCX3, ATRN, BAD, PPBP, CTDSPL2, KSR1, KARS1, FETUB, RHAG, RAB27B, LARP4, KPNA1, RPN2, RAB11A, SULT1A3, PPID, ARL6IP1, SSX3, PTGS1, NCAPH, MRPS30, TOPBP1,
ABRAXAS2, ACTB, IL1RN, MYADM, CGN, F11, DGKD, OGDH, PRR13, MEX3C, PTDSS2, BCKDHA, ESPL1, VAMP4, PCNA, SAA4, EFR3A, ECE1, MASP1, DOK1, SNORA29, PDAP1, ARPC2, MAVS, MAPK14,
ISL1, TARM1, GPD2, MTHFD1, IFI16, HBA2, ABLIM1, ADGRL4, SERPINA4, EAF2, AHSG, MAD2L1BP, PAK2, SNAP23, NCAPD2, HINT1, FHOD1, CD34, ZNF224, SERPINF2, GALNT12, WAPL, VNN2, FGB, PPA2,
EIF4E, JAG1, C6, TRAM2, BMS1, YWHAB, GBF1, ALB, POC5, RPUSD3, SEC61A1, NTHL1, TRNT1, LIPG, BRD2, KERA, HNRNPDL, ADTRP, B2M, KLHDC10, MANF, CAPG, YWHAH, CD2AP, XRCC4,
RFTN1, PSG6, TLX2, PPP2R5C, EIF4A1, SERPINB10, ACE, FLT3, SVIL, ORAI1, CDC42EP1, APEX1, JPT1, SMAP1, CFB, TYMS, EIF4A3, PPP2R5D, UGT2B10, CDH13, PYGB, PROS1, ZDHHC17, AOC3, ARL17B,
PPWD1, TIMP1, ITPKB
